Phenotype: abnormal vitamin A metabolism
Species: Mus musculus
Database: Mouse Genome Informatics, Mammalian Phenotype annotations of single-gene genotypes
Description: altered ability to metabolize any of the vitamin A compounds, retinol, retinal (retinaldehyde) and retinoic acid; animals can not synthesize vitamin A de novo, but form it through oxidative cleavage of carotenoids supplied in the diet
Identifier: MP:0011233
Parent terms: is a abnormal vitamin metabolism
Child terms with annotated genes: abnormal retinol metabolism (5)

Genes whose perturbation gives this phenotype (8):
- Aldh1a2 (aldehyde dehydrogenase family 1, subfamily A2): Aldh1a2<grim>/Aldh1a2<grim> PMID:22319578
- Cyp26b1 (cytochrome P450, family 26, subfamily b, polypeptide 1): Cyp26b1<em1Oncl>/Cyp26b1<em1Oncl> PMID:35364055
- Lrat (lecithin-retinol acyltransferase (phosphatidylcholine-retinol-O-acyltransferase)): Lrat<tm1Kpal>/Lrat<+> PMID:14684738
- Plin2 (perilipin 2): Plin2<tm1Itl>/Plin2<tm1Itl> PMID:18606814
- Rdh10 (retinol dehydrogenase 10 (all-trans)): Rdh10<tm1d(KOMP)Wtsi>/Rdh10<tm1d(KOMP)Wtsi> PMID:22319578; Rdh10<trex>/Rdh10<trex> PMID:22319578
- Retsat (retinol saturase (all trans retinol 13,14 reductase)): Retsat<tm1Kpal>/Retsat<tm1Kpal> PMID:19940255
- Rpe65 (retinal pigment epithelium 65): Rpe65<tm1Tmr>/Rpe65<tm1Tmr> PMID:17933883; Rpe65<tm1Lrcb>/Rpe65<tm1Lrcb> PMID:17933883
- Stra6 (stimulated by retinoic acid gene 6): Stra6<tm1Jwu>/Stra6<tm1Jwu> PMID:24391722; Stra6<tm1.1Jvli>/Stra6<tm1.1Jvli> PMID:24852372

Further genes annotated to more specific terms (5):
Adh1, Adh7, Dhrs3, Rbp1, Ttr
